# hsa-miR-139-5p

Organism: Homo sapiens
Source: Harmonizome dataset TargetScan Predicted Conserved microRNA Targets
Set type: microRNA
Association: target gene-microRNA associations predicted using conserved miRNA seed sequences
Measurement: association by computational motif search

Genes (349):
NOTCH1, TMPO, ZNF630, ATL2, USP6NL, UBR3, MORN4, GDF10, ADGRG1, NDRG2, PDE3A, GOT2, H2AZ2, CSRNP2, PPARGC1B, DPY30, TMF1, ZRANB2, PIEZO1, TRIM9, TMEM132D, EBF1, EIF4G2, DMD, PTPRU,
MAP9, CDC42, TET3, ARX, TGIF1, LRFN5, SRSF4, TFEC, TBX1, KBTBD2, MGAT4A, SCAPER, APLP2, PMP22, CBX1, ELOVL5, DENR, SSX2IP, IRAG1, ERMN, AP1S2, MRPS25, AKIRIN2, PCDH10, PDE4A,
DCC, GPD1L, HOXA9, PRP4K, GDE1, BTG3, POF1B, BAZ2B, PRDM10, AEBP2, FRMD4A, MNT, TXLNG, FMR1, HARS2, NRK, TMED10, RUFY3, DIP2C, FAM76B, LRCH2, LMO4, PPP2CA, NDRG4, PRKD3,
BTBD3, MEIS2, TOX, WASHC4, REV1, PRDM16, SLC25A3, JUN, FBN2, ATP5MC3, ROCK2, TOP1, IGFBP5, FYB1, PFDN6, ANK1, DPYSL5, UBE2F, KMT5A, PSPH, KIF3A, ETS1, FOS, LCOR, GALNT3,
SYT14, FAM222B, ZC3H6, WDR47, MEX3A, SHC3, CNOT1, SRSF10, ASH1L, MARCHF7, TET2, SEPTIN11, CHFR, CCNT2, MOSPD1, HNRNPF, CBLL1, PCDH11X, ATXN1, TMCC1, AZIN1, AFF3, IQCJ-SCHIP1, SCHIP1, TM7SF3,
ECE1, FBXO28, HEG1, CILK1, SPOCK1, SLITRK4, FGA, PROSER1, YWHAG, ANAPC7, FZD3, ZBTB10, AJAP1, HIPK2, KAT6A, GABBR2, TMEM184A, ITGB8, DCBLD2, EDC3, ZC3H12A, NDFIP1, DTX3, PTPRS, DDX3X,
STAMBP, ZFAND3, ULK2, GALNT7, ST8SIA3, DNAJC5, ATP11A, SOCS2, GLI2, KLC2, ASF1A, THBS1, MTMR2, SCN4B, ZNF532, KBTBD8, UHMK1, TSPAN3, PTAR1, RSBN1L, ATP7A, PPARGC1A, DPP6, ARMC8, VPS37B,
USP24, TMEM135, RLIM, EIF4B, UBE2E3, ARID4A, ATRX, TCF12, SPTBN1, DDIT4, HDGF, UNC45A, STXBP5L, ZBTB34, PDE4D, SLC12A5, TSPAN5, DUSP19, ENAH, ADCYAP1R1, PCSK5, KIAA1549, RASGRF1, LRRN3, CACNA2D2,
CANX, DCAF12, KDM3B, LOC100130357, NPTX1, PGAP1, NFIB, ATAD1, USF3, ZEB1, TPM3, YWHAQ, FLT3, MFSD6, ZNF770, CBFA2T2, RUNX1, DVL1, NYAP2, DHX15, FBXL16, SMARCA4, U2SURP, NEGR1, CUX1,
MYCBP, MAST4, MLLT10, KIF5C, ZEB2, GRM1, EYA3, TMCC3, TPD52, BBC3, LLGL1, FOXP2, FOXO1, TNPO1, ARRDC3, CUL3, CHD9, KLHL28, ITGA3, FAM110B, BAZ2A, RBMS3, TIA1, GNAI3, SRSF1,
PTPRD, ARF6, OGDHL, SLC9A2, ANKRD13C, ANOS1, AGPS, KMT2D, ELL2, ENC1, WNT1, WDR26, DPY19L1, CHD7, EYA4, SOX1, LSAMP, FOXP1, SSPN, MBNL1, BLOC1S5, ARHGEF38, SEPTIN6, CKB, ATXN1L,
ATP2B2, SOCS7, MIER3, KDM6B, XPO4, LHX1, GLG1, BLTP3A, ZNF148, MYBL1, RAP1B, ANK2, TM9SF4, STK24, FAT3, SOX5, CCND2, HS2ST1, GNAL, AP3M1, GNB1, RTF1, YAF2, CSNK1G1, SV2A,
HDX, FBXL7, NFIA, NEXMIF, CSRNP3, JDP2, NR5A2, USP13, ELAVL2, CTTNBP2NL, ANKRD50, CDS2, POU2F1, NUFIP2, CAMK2D, PRKCE, SPCS3, PEG10, TAOK1, NAB1, HIPK1, ESRRG, PRDM15, DNAAF9, MAF,
SLC23A2, ZFX, HNRNPU, KCTD15, ADCY1, KPNA4, PRKCA, INO80D, IGF1R, NFAT5, ZIC1, QKI, TCF4, MYOCD, AAK1, PURB, CDK6, KDM7A, SPRED1, KCTD12, PAX2, ZNF697, SHROOM4, PLEKHM3

Link: http://www.targetscan.org/cgi-bin/targetscan/vert_70/targetscan.cgi?mirg=hsa-miR-139-5p
